# thiomorpholine-carboxylate dehydrogenase activity

Organism: Rattus norvegicus
Source: Gene Ontology annotations
Aspect: molecular function
Evidence codes: IEA electronic annotation; ISO sequence orthology

Catalysis of the reaction: NAD(P)+ + thiomorpholine-3-carboxylate = NAD(P)H + 3,4-dehydro-1,4-thiomorpholine-3-carboxylate.

Genes annotated directly (1):
- Crym (crystallin, mu): enables, IEA; ISO

Identifier: GO:0047127
Parent terms: is a oxidoreductase activity, acting on the CH-NH group of donors, NAD or NADP as acceptor
